NR3C1 (part 2 of 2)
Homo sapiens, Harmonizome dataset ENCODE Transcription Factor Targets

nuclear receptor subfamily 3, group C, member 1 (glucocorticoid receptor). This gene encodes glucocorticoid receptor, which can function both as a transcription factor that binds to glucocorticoid response elements in the promoters of glucocorticoid responsive genes to activate their transcription, and as a regulator of other transcription factors. This receptor is typically found in the cytoplasm, but upon ligand binding, is transported into the nucleus. It is involved in inflammatory responses, cellular proliferation, and differentiation in target tissues. Mutations in this gene are associated with generalized glucocorticoid resistance. Alternative splicing of this gene results in transcript variants encoding either the same or different isoforms. Additional isoforms resulting from the use of alternate in-frame translation initiation sites have also been described, and shown to be functional, displaying diverse cytoplasm-to-nucleus trafficking patterns and distinct transcriptional activities (PMID:15866175). [provided by RefSeq, Feb 2011] (NCBI Entrez Gene Database, 2908)

Link: http://www.ncbi.nlm.nih.gov/gene/2908
Set type: transcription factor
Association: target gene-transcription factor associations by binding of transcription factor near transcription start site of gene
Measurement: transcription factor DNA-binding by ChIP-seq

Genes, continued:
MIR1914, MIR1915, MIR1915HG, MIR193B, MIR203A, MIR203B, MIR21, MIR210, MIR210HG, MIR22, MIR221, MIR222, MIR22HG, MIR2861, MIR300, MIR30A, MIR3148, MIR3153, MIR3175, MIR3179-1, MIR3179-2, MIR3179-3, MIR3180-1, MIR3180-2, MIR3180-3,
MIR3187, MIR3188, MIR3190, MIR3191, MIR3193, MIR31HG, MIR345, MIR3610, MIR3613, MIR3648-1, MIR3649, MIR3654, MIR365B, MIR3687-1, MIR3689A, MIR3689B, MIR3689D2, MIR3689E, MIR3689F, MIR373, MIR376A1, MIR376A2, MIR376B, MIR376C, MIR3912,
MIR3917, MIR3935, MIR3936, MIR3944, MIR3960, MIR3978, MIR4276, MIR4279, MIR4295, MIR4426, MIR4429, MIR4435-1, MIR4435-2, MIR4439, MIR4440, MIR4451, MIR4462, MIR4466, MIR4472-2, MIR4478, MIR4479, MIR4492, MIR4500HG, MIR4503, MIR4505,
MIR4516, MIR4519, MIR4522, MIR4523, MIR4530, MIR4638, MIR4645, MIR4648, MIR4651, MIR4663, MIR4665, MIR4669, MIR4673, MIR4687, MIR4700, MIR4714, MIR4725, MIR4727, MIR4734, MIR4737, MIR4747, MIR4756, MIR4761, MIR4763, MIR4764,
MIR4785, MIR4799, MIR548A3, MIR548AN, MIR548W, MIR554, MIR564, MIR573, MIR583, MIR589, MIR591, MIR622, MIR636, MIR647, MIR654, MIR662, MIR663A, MIR663B, MIR885, MIR92B, MIR933, MIR99B, MIRLET7A3, MIRLET7B, MIRLET7BHG,
MIRLET7E, MIRLET7I, MIS18BP1, MISP, MKKS, MKLN1, MKRN2, MKS1, MLEC, MLF2, MLKL, MLLT10, MLLT11, MLLT3, MLLT6, MLPH, MMAA, MMGT1, MMRN2, MND1, MNT, MOB2, MOB4, MOCOS, MORC3,
MORF4L1, MORN1, MPC2, MPRIP, MPV17, MRC2, MRM1, MRM3, MROH1, MRPL11, MRPL12, MRPL2, MRPL20, MRPL34, MRPL38, MRPL40, MRPL44, MRPL45, MRPL45P2, MRPL48, MRPL49, MRPL50, MRPL55, MRPL57, MRPL9,
MRPS10, MRPS12, MRPS15, MRPS16, MRPS2, MRPS23, MRPS25, MRPS31, MRPS33, MRPS5, MRPS7, MRTO4, MS4A12, MSANTD2, MSANTD3, MSI2, MSL1, MSL2, MSLN, MSRB2, MST1L, MST1P2, MT1DP, MT1X, MT2A,
MTA3, MTCL3, MTERF4, MTF2, MTFP1, MTG1, MTHFD1L, MTHFR, MTHFS, MTHFSD, MTMR10, MTMR4, MTMR8, MTSS2, MTUS1, MUC1, MUC17, MUC2, MUC5B, MVP, MYADM, MYBPC2, MYCBP2, MYG1, MYH3,
MYL12A, MYL2, MYL6, MYLIP, MYLK-AS1, MYLK3, MYNN, MYO1A, MYO1G, MYPN, MYRF-AS1, MZF1, N4BP1, N4BP2, NAA20, NAB1, NAB2, NABP1, NACA, NACC2, NAGPA, NALF2, NAMPT, NAPA, NAPG,
NAT2, NBEA, NBL1, NBPF15, NCBP2, NCBP3, NCDN, NCEH1, NCLN, NCOA2, NCOA3, NCOA6, NCOR1, NCRUPAR, NDC1, NDC80, NDRG1, NDUFA10, NDUFA11, NDUFA5, NDUFA7, NDUFAF6, NDUFB6, NDUFB7, NDUFB9,
NDUFC2, NDUFC2-KCTD14, NDUFS3, NDUFV2, NEAT1, NEBL, NECAP1, NECTIN2, NEDD9, NEK6, NELFA, NEMP2, NEO1, NET1, NEU4, NEURL2, NEURL4, NF2, NFAT5, NFATC2, NFE2L2, NFIA, NFKBIA, NFX1, NFYB,
NFYC, NHEJ1, NHERF2, NHS, NHSL1-AS1, NIBAN2, NIPA1, NIPAL3, NIPBL, NIPSNAP2, NKAIN3, NKTR, NLE1, NLRX1, NME6, NMNAT1, NMRAL2P, NNMT, NOC2L, NOC3L, NOC4L, NOL11, NOL3, NOL7, NOL9,
NOLC1, NOM1, NOP9, NOSIP, NOTCH2, NOTCH2NLA, NOTCH3, NOXA1, NPAS2, NPAS4, NPLOC4, NPM1, NPR3, NPTN, NPY4R, NQO1, NQO2, NR1D1, NR1D2, NR2C1, NR2C2, NR2F1, NR2F6, NR4A2, NR4A3,
NR6A1, NRCAM, NRDC, NRF1, NRP1, NRSN2, NRXN3, NSA2, NSD1, NSDHL, NSFL1C, NSMCE2, NSMCE3, NSMCE4A, NSUN4, NSUN5P1, NSUN5P2, NT5C2, NTHL1, NTN4, NUAK1, NUCKS1, NUDT15, NUDT3, NUF2,
NUFIP2, NUMBL, NUP107, NUP153, NUP205, NUP210, NUP214, NUP42, NUP43, NUP54, NUP85, NUTF2, NXNL2, NYAP1, OAS3, OAZ1, OAZ2, OAZ3, OBI1, OCA2, OCEL1, OCIAD1, ODAD3, ODAD4, ODC1,
OGA, OGFOD2, OGFOD3, OGFRL1, OGT, OLAH, OLMALINC, OMA1, ONECUT1, ONECUT2, OPN3, OPRL1, OR13C2, OR8B2, ORC4, ORMDL3, OSBPL10, OSBPL11, OSBPL3, OSBPL7, OSGEP, OSMR, OVCA2, OXCT2, OXNAD1,
OXSR1, OXTR, P3H2, P3H4, PA2G4, PA2G4P4, PABIR1, PABPC1, PABPN1, PACRG, PADI3, PAF1, PAFAH1B1, PAFAH1B2, PAFAH1B3, PAFAH2, PAIP1, PAK1IP1, PAK4, PALS1, PAN2, PAN3, PAN3-AS1, PANK2, PAPLN,
PAPPA, PAQR6, PAQR9, PARD3, PARD6A, PARP10, PARP2, PARP4, PARVG, PAX8, PAXBP1-AS1, PBK, PBLD, PC, PCBD2, PCBP1, PCBP1-AS1, PCBP2, PCDH9, PCDHA12, PCDHA4, PCDHGC3, PCID2, PCIF1, PCNX1,
PCNX3, PCNX4, PCSK1, PCSK5, PCTP, PDAP1, PDCD1LG2, PDCD2L, PDCD7, PDE1A, PDE4A, PDE4D, PDE6A, PDE7A, PDE8A, PDGFA, PDGFC, PDHA1, PDHX, PDIA5, PDK1, PDK4, PDLIM1, PDLIM2, PDPK1,
PDS5A, PDZD7, PDZD8, PDZK1, PDZK1IP1, PEAK3, PEAR1, PEBP4, PEF1, PELP1, PEMT, PEPD, PER1, PER2, PEX11A, PEX11G, PEX6, PFKM, PFN1, PFN2, PFN4, PGAM5, PGBD4, PGC, PGD,
PGK1, PGLS, PGS1, PHACTR4, PHAF1, PHAX, PHB2, PHF1, PHF10, PHF12, PHF13, PHF19, PHF20, PHF21A, PHF23, PHF5A, PHF7, PHF8, PHKA1, PHLDA1, PHLDB1, PHPT1, PHTF2, PHYHD1, PI4KAP2,
PI4KB, PICALM, PIERCE1, PIGB, PIGL, PIGP, PIK3R2, PIK3R3, PIKFYVE, PILRB, PIM1, PIN4, PINX1, PIP4K2B, PIP4P2, PIPSL, PITX3, PKD1, PKD1P1, PKM, PKN1, PKN2, PKP2, PKP4, PLA2G10,
PLA2G4B, PLA2G6, PLAAT2, PLAG1, PLAGL2, PLAT, PLAU, PLCB4, PLCD3, PLCE1, PLD1, PLD3, PLD6, PLEC, PLEK2, PLEKHA1, PLEKHA7, PLEKHA8P1, PLEKHG2, PLEKHG7, PLEKHH1, PLEKHH3, PLEKHJ1, PLEKHM1P1, PLEKHM3,
PLIN2, PLK2, PLOD2, PLP2, PLPP1, PLPP2, PLS3, PLXNA1, PLXNB1, PLXNB2, PMEPA1, PMF1, PMF1-BGLAP, PMPCA, PMS2P1, PMS2P2, PMS2P5, PNMT, PNO1, PNPLA2, PNRC1, POFUT1, POGK, POGLUT1, POGZ,
POLD4, POLE, POLE3, POLE4, POLG, POLR1D, POLR1F, POLR2A, POLR2C, POLR2D, POLR2E, POLR2I, POLR2J, POLR2J2, POLR2J3, POLR2J4, POLR2L, POLR3B, POLR3C, POLR3F, POLR3G, POM121, POMP, PON2, POP4,
POR, PPA2, PPARGC1B, PPCDC, PPHLN1, PPIA, PPIF, PPIG, PPIL4, PPL, PPM1B, PPM1D, PPM1H, PPP1CB, PPP1CC, PPP1R14A, PPP1R14B, PPP1R15B, PPP1R37, PPP1R3C, PPP1R9A, PPP1R9B, PPP2R2A, PPP2R5A, PPP2R5E,
PPP3CB, PPP4R2, PPP4R3A, PPP4R3B, PPP6R1, PPP6R3, PPRC1, PRAME, PRC1, PRCD, PRDM1, PRDX1, PRDX4, PRDX6, PRECSIT, PRELID1, PRELID3B, PREPL, PREX1, PRKAB2, PRKAR1B, PRKCA, PRKCD, PRKCE, PRKCSH,
PRKN, PRKY, PRMT2IP, PRMT3, PRNP, PROC, PROP1, PRPF18, PRPF31, PRPF38B, PRR12, PRR15, PRR15L, PRR19, PRR20A, PRR20B, PRR20C, PRR20D, PRR20E, PRR25, PRR34, PRRG2, PRRG4, PRSS1, PRSS27,
PRSS40A, PRTFDC1, PRX, PSCA, PSMB2, PSMB5, PSMC4, PSMD1, PSMD12, PSMD13, PSMD14, PSMD5, PSMD8, PSMD9, PSME3, PTBP1, PTBP3, PTDSS2, PTEN, PTGES2, PTGR1, PTGR3, PTGS2, PTK2, PTK6,
PTMA, PTOV1, PTP4A1, PTP4A2, PTPN1, PTPN11, PTPN12, PTPN14, PTPN21, PTPN4, PTPN9, PTPRJ, PTPRS, PUF60, PURA, PURB, PUS1, PVT1, PXMP2, PXN, PXT1, PYGB, PYGL, PYGO1, PYGO2,
PYY, QRICH1, QSER1, QTGAL, QTMAN, R3HCC1, RAB10, RAB11B, RAB11FIP3, RAB17, RAB1B, RAB24, RAB2A, RAB30, RAB34, RAB3IL1, RAB5A, RAB5B, RAB7A, RABEP1, RABGGTB, RABL2A, RABL2B, RABL6, RAC1,
RAD1, RAD17, RAD18, RAD21, RAD21-AS1, RAD23B, RAD51D, RAD51L3-RFFL, RAD54L, RAD9A, RAD9B, RAI1, RAI14, RALGDS, RALY, RANBP1, RANBP17, RANBP2, RANBP6, RAP1A, RAP2C, RAPGEF1, RAPGEF3, RAPH1, RARB,
RARG, RARS1, RASA4CP, RASAL2, RASEF, RASGEF1B, RASGRP2, RASSF9, RBBP5, RBBP7, RBFOX2, RBKS, RBM12, RBM15B, RBM26, RBM26-AS1, RBM39, RBM42, RBM45, RBM7, RBMS1, RBMS2, RBMS3, RC3H2, RCC2,
RCE1, RCOR1, RCOR3, RDX, REEP4, REEP5, REL, RELB, REM1, REPIN1, RER1, REV1, REV3L, REXO1, REXO2, RFC3, RFESD, RFFL, RFK, RFX2, RFX3, RFX5, RFX7, RFXANK, RGPD5,
RGPD6, RGPD8, RGS10, RGS19, RGS5, RGS9BP, RHBDD3, RHBDF1, RHCG, RHEB, RHEX, RHOBTB2, RHOD, RHOF, RHOQ, RHOT2, RHPN1, RHPN1-AS1, RICTOR, RIIAD1, RILP, RIMOC1, RIN2, RIPK4, RIPOR3,
RLF, RMI1, RMND5A, RMRP, RNASEH1, RND1, RNF103-CHMP3, RNF11, RNF115, RNF13, RNF130, RNF135, RNF138P1, RNF139, RNF146, RNF166, RNF167, RNF187, RNF19A, RNF213, RNF217-AS1, RNF224, RNF41, RNF43, RNH1,
RNU11, RO60, ROCK2, ROS1, RPAP1, RPGRIP1L, RPH3AL, RPL12, RPL18, RPL23AP7, RPL26, RPL3, RPL37, RPL41, RPL9, RPPH1, RPS10, RPS10-NUDT3, RPS11, RPS12, RPS13, RPS14, RPS17, RPS19, RPS24,
RPS27, RPS27A, RPS27L, RPS28, RPS3A, RPS6KB2, RPS7, RPUSD4, RRAD, RRAGC, RRAGD, RRAS, RRBP1, RRM1, RRN3, RRN3P1, RRP1, RSF1, RSRC2, RTN4, RTRAF, RTTN, RUFY1, RUMY1, RUMY2,
RUMY4, RUNDC3A, RUSC2, RUVBL2, RWDD1, RYBP, S100A1, S100A10, S100A13, S100A2, S100A3, S100A6, S100P, S100PBP, S1PR4, SAA1, SAAL1, SACK1A, SACK1G, SAE1, SAMD11, SAMD4B, SAP18, SAP30, SARS2,
SART1, SAT1, SAV1, SBDSP1, SBF2, SBK3, SCAF1, SCAF11, SCAF8, SCAMP1, SCAMP4, SCAMP5, SCAND1, SCAND2P, SCAND3, SCAP, SCARA5, SCARNA12, SCARNA16, SCARNA2, SCARNA27, SCARNA6, SCD, SCEL, SCFD1,
SCGB1C1, SCGB1D2, SCGB2A1, SCMH1, SCN9A, SCNN1A, SCP2, SCRIB, SCTR, SCYL3, SDCBP2, SDHAF1, SDHAF3, SDHAP1, SDHAP2, SDHD, SDSL, SEC11A, SEC13, SEC14L1, SEC16B, SEC22C, SEC24A, SEC31A, SEC62,
SEC63, SELENBP1, SELENOP, SELENOS, SELPLG, SEMA3C, SEMA4B, SENP1, SENP5, SEPHS1, SEPTIN10, SEPTIN2, SEPTIN7, SEPTIN8, SEPTIN9, SERPINA3, SERPINA4, SERPINA6, SERPINE1, SERPINF2, SERTAD3, SETBP1, SETD1A, SETD1B, SETD2,
SETD3, SETD5, SETD7, SEZ6, SF3A2, SF3B6, SFR1, SFRP4, SFSWAP, SFXN3, SFXN5, SGK2, SGMS1, SGSM2, SH2B1, SH2D3A, SH2D6, SH2D7, SH3KBP1, SH3RF1, SH3RF2, SH3TC1, SHARPIN, SHC1, SHC2,
SHLD1, SHLD2, SHMT1, SHPK, SHTN1, SIAH2, SIGLEC11, SIGLEC16, SIK1, SIK2, SIK3, SIRAL1, SIRAL2, SIRT3, SIX5, SKA3, SKIDA1, SKIL, SKP1, SLBP, SLC10A7, SLC13A2, SLC16A1, SLC16A4, SLC16A5,
SLC17A1, SLC18B1, SLC19A2, SLC20A1, SLC20A2, SLC22A23, SLC22A4, SLC25A1, SLC25A11, SLC25A21, SLC25A23, SLC25A3, SLC25A32, SLC25A39, SLC25A4, SLC25A40, SLC25A45, SLC25A51, SLC25A6, SLC26A1, SLC26A9, SLC27A3, SLC29A1, SLC29A2, SLC29A4,
SLC2A4, SLC30A1, SLC30A5, SLC33A1, SLC33A2, SLC35A5, SLC35B1, SLC35E2A, SLC35E2B, SLC37A4, SLC38A1, SLC38A11, SLC38A2, SLC39A1, SLC39A11, SLC39A13, SLC39A14, SLC3A1, SLC43A3, SLC44A1, SLC44A2, SLC45A4, SLC47A2, SLC4A2, SLC4A8,
SLC51B, SLC5A11, SLC66A1LP, SLC67A1-AS, SLC6A19, SLC71A1, SLC7A5, SLC7A5P1, SLC7A5P2, SLC7A6, SLC7A7, SLC9A3-OT1, SLCO4A1, SLEAR, SLF1, SLITRK5, SLMAP, SLMO2-ATP5E, SLPI, SLTM, SLX1A, SLX1A-SULT1A3, SLX1B, SLX1B-SULT1A4, SLX4IP,
SLX9, SMA4, SMAD2, SMAD3, SMAD6, SMAP1, SMARCA1, SMARCAD1, SMARCD2, SMC2, SMC4, SMG1, SMG5, SMG7, SMG7-AS1, SMG8, SMG9, SMIM14, SMOX, SMPDL3B, SMYD2, SNAI2, SNAP25, SNAPC5, SNAR-E,
SNAR-G1, SNCG, SNHG11, SNHG20, SNHG28, SNHG7, SNN, SNORA13, SNORA17A, SNORA17B, SNORA48, SNORA71D, SNORA71E, SNORD101, SNORD114-26, SNORD114-27, SNORD114-28, SNORD114-29, SNORD1C, SNORD35B, SNORD37, SNORD43, SNORD45A, SNORD45C, SNORD74,
SNORD75, SNORD76, SNRNP70, SNRPA1, SNRPB2, SNRPC, SNUPN, SNX16, SNX17, SNX24, SNX27, SNX33, SNX5, SOCS2, SOCS3, SOCS7, SORL1, SOS1, SOS2, SOWAHC, SOX12, SP1, SP110, SP3, SPACA9,
SPACDR, SPAG4, SPAG5, SPAG5-AS1, SPAG9, SPANXA2-OT1, SPARCL1, SPATA2, SPATA32, SPATA6L, SPATC1L, SPATS2, SPECC1, SPEN, SPEN-AS1, SPG21, SPHK2, SPIN1, SPINK13, SPINT3, SPNS1, SPOP, SPPL2A, SPR, SPRED1,
SPRED2, SPRTN, SPRY2, SPRY4, SPRYD3, SPSB2, SPTBN1, SPTBN5, SQLE, SQOR, SRC, SRCAP, SRCIN1, SREBF1, SREBF2, SREK1, SRFBP1, SRGAP1, SRGAP2B, SRGN, SRM, SRPK2, SRRD, SRRM2, SRRM3,
SRSF1, SRSF10, SRSF11, SRSF12, SRSF2, SRSF6, SRSF7, SRSF9, SRXN1, SSBP2, SSNA1, SSU72, ST13, ST3GAL1, ST3GAL2, ST3GAL3, ST3GAL5, ST6GAL2, ST6GALNAC1, ST6GALNAC2, STAG2, STAG3L1, STAG3L2, STAG3L3, STAM,
STAM2, STARD7, STAT1, STAT3, STAT6, STAU1, STEAP1, STEAP1B, STIM1, STIP1, STK11, STK32B, STK35, STK40, STKLD1, STMN1, STMP1, STN1, STOM, STOML2, STPG1, STPG3, STRA6, STRADB, STRIP1,
STRN, STT3A, STT3B, STX16, STX16-NPEPL1, STX18, STX1A, STX6, STXBP3, STXBP4, STYXL1, SUCLG1, SUCLG2, SUDS3, SULT1C2, SULT1E1, SULT2B1, SUMF2, SUMO2, SUN2, SUPT20HL2, SUPT4H1, SUPT5H, SUPV3L1, SURF4,
SURF6, SUSD1, SUSD2, SUZ12, SUZ12P1, SV2B, SVBP, SVIL, SWT1, SYNC, SYNCRIP, SYNJ1, SYNRG, SYT2, SYT7, SYT8, SZRD1, TAB1, TAB2, TAB3, TACC3, TAF5L, TAF9, TAGLN2, TAMM41,
TANK, TAOK1, TAS1R1, TAS1R3, TATDN1, TAX1BP3, TBC1D1, TBC1D13, TBC1D14, TBC1D17, TBC1D22B, TBC1D3, TBC1D3B, TBC1D3C, TBC1D3F, TBC1D3H, TBC1D5, TBC1D8, TBC1D9B, TBCB, TBCD, TBCK, TBL1X, TBL1XR1, TBL3,
TBPL1, TBX3, TBX6, TBXAS1, TCAP, TCEA1, TCF12, TCF7L2, TEAD1, TEAD2, TEDC1, TEFM, TELO2, TEN1, TEN1-CDK3, TENT5B, TERF2, TES, TESK1, TESMIN, TEX10, TEX22, TF, TFAP2C, TFAP4,
TFDP3, TFF3, TFPT, TFRC, TGFB1, TGFBR1, TGFBR2, TGM2, TGM3, TGS1, THAP1, THAP4, THAP8, THBD, THBS1, THBS2, THOC2, THOC6, THRAP3, THSD1P1, TIGD2, TIGD5, TIGD6, TIMM22, TIMM50,
TIMM8A, TIMM8B, TIMP4, TINAG, TINAGL1, TIPARP, TIPARP-AS1, TJP1, TJP3, TKT, TLCD4-RWDD3, TLE1, TLE3, TLK2, TLN1, TM2D3, TM4SF1, TM4SF19, TM4SF19-DYNLT2B, TM4SF20, TM4SF4, TM9SF1, TM9SF3, TM9SF4, TMBIM1,
TMBIM4, TMCC2, TMED2, TMED7, TMED7-TICAM2, TMEM100, TMEM105, TMEM106B, TMEM129, TMEM131, TMEM131L, TMEM135, TMEM141, TMEM150A, TMEM151B, TMEM161B, TMEM167B, TMEM170A, TMEM179B, TMEM18, TMEM183A, TMEM183BP, TMEM184A, TMEM185B, TMEM187,
TMEM204, TMEM205, TMEM208, TMEM217, TMEM242, TMEM245, TMEM248, TMEM250, TMEM256, TMEM256-PLSCR3, TMEM273, TMEM37, TMEM39A, TMEM42, TMEM43, TMEM59L, TMEM60, TMEM68, TMEM79, TMEM86B, TMEM95, TMOD3, TMPO, TMPRSS4, TMSB10,
TMSB4X, TMT1A, TMT1B, TMTC2, TMTC4, TMX4, TNC, TNFRSF10B, TNFRSF10D, TNFRSF12A, TNFRSF1A, TNFRSF4, TNFRSF6B, TNNC1, TNPO3, TNRC18, TNRC6A, TNRC6B, TNS2, TNS3, TNS4, TOB1, TOB2, TOMM5, TOMM6,
TOP3B, TOP6BL, TOPORS, TOR1A, TOR1AIP1, TOR3A, TOR4A, TP53BP2, TP53I13, TP53I3, TP53TG3, TP53TG3B, TP53TG3C, TPCN1, TPD52L1, TPGS1, TPI1P2, TPK1, TPM2, TPRA1, TPT1, TPTE, TRA2B, TRAF2, TRAF3IP2,
TRAF3IP2-AS1, TRAF4, TRAF6, TRAFD1, TRAK2, TRAM1, TRAP1, TRAPPC10, TRAPPC2L, TRAPPC3, TRAPPC6A, TRAPPC8, TRAPPC9, TREML1, TRERF1, TRIAP1, TRIB1, TRIB3, TRIM11, TRIM13, TRIM16L, TRIM34, TRIM4, TRIM41, TRIM47,
TRIM49D2, TRIM52, TRIM54, TRIM56, TRIM6, TRIM6-TRIM34, TRIP12, TRIP4, TRMT1L, TRMT2A, TRMT44, TRMT61A, TRMT61B, TRNP1, TRPM7, TSC1, TSC2, TSC22D1, TSC22D2, TSEN15, TSFM, TSKU, TSN, TSNAX, TSNAX-DISC1,
TSPAN14, TSPAN3, TSPAN31, TSPAN4, TSR1, TSR3, TSSC4, TTC19, TTC23L, TTC28, TTC3, TTC32, TTC7A, TTI2, TTLL11, TTTY20, TUBA1B, TUBA1C, TUBB3, TUBB4B, TUBGCP2, TUBGCP5, TUFM, TULP4, TUT1,
TUT7, TVP23B, TXLNA, TXN, TXNDC15, TXNIP, TXNL1, TXNRD1, TXNRD2, TYMP, TYW1B, TYW3, UBA2, UBAC1, UBALD2, UBAP2L, UBC, UBE2A, UBE2B, UBE2D2, UBE2E2, UBE2E3, UBE2G1, UBE2H, UBE2I,
UBE2J2, UBE2L6, UBE2M, UBE2Q1, UBE2Q2P1, UBE2Q2P2, UBE2R2, UBE2V2, UBE2W, UBE2Z, UBFD1, UBL3, UBL4A, UBOX5, UBQLN1, UBQLN2, UBQLN4, UBR4, UBR5, UCHL1, UCHL5, UCK2, UCKL1, UCKL1-AS1, UGGT1,
UGGT2, UGP2, UGT1A5, UGT2A3, UGT2B11, UGT2B28, UGT2B7, ULK1, ULK2, ULK3, ULK4P1, ULK4P2, ULK4P3, UNC119, UNC13D, UNC5A, UNC93A, UPF2, UPF3A, UPK3B, UPP1, UQCC1, UQCC6, UQCRH, URB2,
UROD, USF2, USF3, USP1, USP10, USP11, USP15, USP22, USP24, USP25, USP3, USP30, USP31, USP32, USP34, USP35, USP36, USP39, USP4, USP40, USP42, USP47, USP5, USP53, USP54,
USP9X, USPL1, UST, UTP14A, UTP4, VAMP5, VAPB, VASH2, VASN, VASP, VCF2, VCL, VDAC2, VDAC3, VEGFC, VEPH1, VEZF1, VIM, VIRMA, VMAC, VOPP1, VPS11, VPS13B, VPS28, VPS29,
VPS33A, VPS35L, VPS37A, VPS37B, VPS37D, VPS9D1, VRK2, VTI1B, VTRNA1-2, WASF2, WASH2P, WASH3P, WASH5P, WASH7P, WASHC2A, WASHC2C, WASHC4, WASHC5, WBP4, WDR11, WDR13, WDR20, WDR24, WDR31, WDR38,
WDR45, WDR45B, WDR53, WDR54, WDR62, WDR74, WDR81, WDR89, WDR90, WDR93, WFDC2, WIZ, WNK1, WNT9A, WSB1, WSB2, WTAP, WTIP, WWC1, WWC2, WWC2-AS2, WWC3, WWOX, WWTR1-AS1, XIAP,
XKR9, XPA, XPNPEP3, XPO1, XPO6, XRN1, XRN2, XTBD1, YAF2, YAP1, YARS1, YBX3, YEATS4, YIPF4, YOD1, YPEL3, YTHDC1, YTHDF2, YTHDF3, YWHAE, YWHAG, YWHAH, YWHAH-AS1, YWHAQ, YWHAZ,
YY1, ZBED1, ZBED2, ZBED3, ZBED6, ZBTB1, ZBTB17, ZBTB2, ZBTB20, ZBTB25, ZBTB37, ZBTB4, ZBTB40, ZBTB45, ZBTB7A, ZBTB7B, ZC2HC1C, ZC3H10, ZC3H11A, ZC3H12C, ZC3H15, ZC3H4, ZC3H6, ZCCHC14, ZCCHC3,
ZCCHC8, ZCRB1, ZCWPW1, ZDHHC18, ZDHHC4, ZDHHC8BP, ZDHHC9, ZER1, ZFAND5, ZFAND6, ZFAT, ZFP1, ZFP36, ZFP36L1, ZFP36L2, ZFP37, ZFP62, ZFTRAF1, ZFX, ZGPAT, ZKSCAN2, ZMIZ1, ZMYM2, ZMYM4, ZMYM5,
ZMYND8, ZNF114, ZNF143, ZNF146, ZNF189, ZNF219, ZNF22, ZNF22-AS1, ZNF223, ZNF23, ZNF251, ZNF252P, ZNF252P-AS1, ZNF271P, ZNF276, ZNF280D, ZNF282, ZNF286A, ZNF286B, ZNF287, ZNF292, ZNF3, ZNF317, ZNF335, ZNF337,
ZNF33A, ZNF34, ZNF341, ZNF367, ZNF394, ZNF397, ZNF398, ZNF408, ZNF410, ZNF425, ZNF426, ZNF436, ZNF461, ZNF467, ZNF484, ZNF491, ZNF503, ZNF503-AS1, ZNF503-AS2, ZNF507, ZNF511, ZNF512B, ZNF518A, ZNF524, ZNF546,
ZNF565, ZNF57, ZNF572, ZNF574, ZNF576, ZNF579, ZNF580, ZNF585A, ZNF586, ZNF592, ZNF594, ZNF595, ZNF598, ZNF608, ZNF614, ZNF622, ZNF624, ZNF628, ZNF639, ZNF644, ZNF649, ZNF652, ZNF658, ZNF664, ZNF664-RFLNA,
ZNF696, ZNF703, ZNF706, ZNF718, ZNF740, ZNF76, ZNF770, ZNF780A, ZNF783, ZNF787, ZNF800, ZNF827, ZNF837, ZNF860, ZNG1A, ZNG1B, ZNG1C, ZNG1E, ZNG1F, ZNRD2, ZNRF1, ZRANB2, ZSCAN22, ZSCAN30, ZSCAN9,
ZSWIM7, ZZEF1, ZZZ3
